# EEG with spike-wave complexes (2.5-3.5 Hz)

Organism: Homo sapiens
Source: Human Phenotype Ontology gene annotations

The presence of complexes of spikes and waves (2.5-3.5 Hz) in electroencephalography (EEG).

Genes with this phenotype in their diseases (7):
- CACNA1H (calcium voltage-gated channel subunit alpha1 H): Childhood absence epilepsy (ORPHA:64280, very frequent)
- GABRA1 (gamma-aminobutyric acid type A receptor subunit alpha1): Childhood absence epilepsy (ORPHA:64280, very frequent)
- GABRB3 (gamma-aminobutyric acid type A receptor subunit beta3): Childhood absence epilepsy (ORPHA:64280, very frequent)
- GABRG2 (gamma-aminobutyric acid type A receptor subunit gamma2): Childhood absence epilepsy (ORPHA:64280, very frequent)
- JRK (Jrk helix-turn-helix protein): Childhood absence epilepsy (ORPHA:64280, very frequent)
- KCNA2 (potassium voltage-gated channel subfamily A member 2): developmental and epileptic encephalopathy, 32 (OMIM:616366, 1/1)
- SETD1B (SET domain containing 1B, histone lysine methyltransferase): intellectual developmental disorder with seizures and language delay (OMIM:619000)

Identifier: HP:0010848
Parent terms: is a EEG with spike-wave complexes
